# CRX (cone-rod homeobox)

Organism: Homo sapiens
Source: ChEA3 tissue library, innate immunity
Content: genes co-expressed with the factor in samples of this tissue

Co-expressed genes (300):
GCNT3, PLPP2, ZNF829, FAM221A, SPINK9, PCDHB1, LYPD5, PKD1L2, RPS6KA5, CYP1A2, OPRD1, RBM22P2, SCRG1, CYP4F8, SAG, SACK1F, TCF23, CA5A, MCF2L2, C2orf81, NEK5, SPATA6L, GPLD1, PDE4C, EFCAB5,
NOS1, ZBTB8B, CIBAR1P2, SPIRE2, PLA2R1, LRRC2, TSPAN10, TRIM72, CATSPERG, RHD, ZBTB8A, PGM5P2, ZNF442, KIR3DX1, ZNF383, TRIM73, METTL8, ZNF665, ALG14, ZNF835, RP11-15G8.1, USHBP1, ELAPOR1, RAD54L2, RP11-583F2.1,
RP11-111M22.2, RP11-307A17.2, NPFFR1, PPP1R13L, SYT12, EFCAB11, CRPPA, LRRC74B, MEIOC, ABHD1, TYRO3, C6orf132, ZNF716, WFDC1, CYP3A5, ZNF674, ZNF850, KCNJ6, KIF6, CFAP221, MYLK3, AC008914.1, HINFP, RP11-451G4.2, CHST6,
METTL21A, TMPRSS4, EML6, SLC35G5, MANSC1, GDPGP1, CCNB3P1, C2CD3, ATP1A4, PGBD4, KLRD1, ONECUT3, ZC3H8, ZNF26, FBXL18, MINAR2, RSPH10B, SLC3A1, SPP2, LIPH, HNRNPA1P54, GTF2IRD2, ZNF99, ADGRD2, SCLY,
C8orf34, ZNF527, ZYG11A, PRSS27, GSDMB, ZNF891, NANOG, ZNF793, ETFBKMT, MPLKIP, MYO15A, MLANA, ZNF280B, MAB21L3, CFAP92, GSTO2, GABPB2, AL023875.1, DENND2C, TSSC2, AC073065.3, PDZD7, CHST12, ASB18, MRPS23,
FAM228B, TOGARAM2, CYB5R5, CMB9-22P13.1, DEPDC4, RP5-994D16.11, CFAP97D1, MGAT4C, LMOD3, CNKSR3, RASEF, RNFT2, MRPS17P1, CTD-2521M24.4, RP5-1000K24.2, DAND5, PDE11A, ZNF556, TRIML2, SLC13A5, HSD17B2, CATSPERD, MOGAT3, FAM107A, MOG,
ZNF70, PCDHGA8, SIM2, ANKS4B, ZNF486, HERC2P8, ACSBG1, GEMIN6, SLC9A4, DNAJC22, POTEC, RP11-386I23.1, C10orf67, DRC8, FUT1, SLC15A1, ZNF765, KLB, INMT, RIC8B, SLC35E3, KLK2, AP006285.1, AP006285.2, POU2AF1,
STMND1, MS4A2, CLDN4, CCDC122, ZNF7, GUSBP3, EFCAB12, KCNG4, HERC2P5, ADRA1A, PPIAL4G, TRIM41, WTIP, BTBD9, ASB3, NMD3, PROM2, ZNF546, ZNF774, SHOX, COL28A1, RP11-229P13.2, EXPH5, ZBTB25, KCNA7,
CYP2C9, RP11-93O17.2, H2BC26, DCD, HYKK, ATAD3C, NAP1L6P, YAF2, WDR31, IRAK1BP1, XRCC2, CTRC, GREB1, AC109486.1, MMS22L, PIWIL3, GALR1, MYCBPAP, STAP2, NAALADL2, POLN, RP11-38O23.4, C4orf36, ZNF426, C15orf40,
TMTC3, MTO1, ZNF493, ERBB3, RP11-578F21.4, GYG2P1, LYRM7, SEC14L6, RP11-154D6.2, GGT6, GNRHR2, SPATA17, SLC35A3, CTD-2554C21.2, CPEB1, RASSF6, SLC52A1, CYP27C1, ADAMTSL3, AFG2A, REXO1L1P, CCDC169, ACSL6, FBXO48, TFAP4,
CEP41, GRM6, TRPV3, CFAP69, HTN1, SLC27A5, FBXO15, SLC1A6, GJD2, ZNF585B, SIX3, PCDH11Y, ZNF440, LRRC74BNL, VSIG10, C12orf60, PLAG1, SLC24A2, SHROOM4, TMEM116, GOLGA6L22, RP11-358L22.2, RP1-296G17.3, RP11-382D8.5, WDR43,
SCYL3, COMP, DMAC2L, ZNF19, KCNE4, RIMS2, CFAP74, TAF8, ZNF268, AC008132.13, CDKL5, RP11-350O14.18, AC008565.1, LRCH3, TRIM58, TMEM212, KCNH5, ADGRF1, DNAH2, ERCC4, SLC28A2, AARD, CCDC38, TBC1D8B, SLC26A4
